# GOBP_REGULATION_OF_RECEPTOR_CLUSTERING

Organism: Mus musculus
Source: MSigDB 2026.2.Mm, GO biological process

regulation of receptor clustering

Members (32):
Agrn, Cd81, Crkl, Dag1, Dlg4, Frrs1l, Fzd9, Git1, Grip2, Gripap1, Gsn, Iqsec2, Lama1, Lamb1, Lamc1, Lrp4, Mesd, Musk, Nsf, Pick1, Ppfia1, Ptn, Shank3, Shisa6, Shisa7,
Slc7a11, Snx27, Sorbs1, Sorbs2, Ssh1, Tnfaip6, Zdhhc2

Exact source: GO:1903909
